microRNA set: neurogenesis (GO:0022008)
Species: Mus musculus
Database: miEAA, GO Annotations indirect mature

microRNAs (177):
mmu-let-7b-5p, mmu-let-7e-5p, mmu-miR-10a-5p, mmu-miR-10b-5p, mmu-miR-1187, mmu-miR-1192, mmu-miR-1195, mmu-miR-1198-5p, mmu-miR-1199-5p, mmu-miR-124-3p, mmu-miR-124-5p, mmu-miR-1264-3p, mmu-miR-129-5p, mmu-miR-130a-3p, mmu-miR-130b-3p, mmu-miR-132-3p, mmu-miR-133a-3p, mmu-miR-135a-5p, mmu-miR-135b-5p, mmu-miR-136-5p, mmu-miR-139-5p, mmu-miR-146a-3p, mmu-miR-146a-5p, mmu-miR-148a-3p, mmu-miR-149-5p,
mmu-miR-150-5p, mmu-miR-15a-5p, mmu-miR-15b-5p, mmu-miR-16-5p, mmu-miR-17-5p, mmu-miR-181a-5p, mmu-miR-181b-5p, mmu-miR-181c-5p, mmu-miR-181d-5p, mmu-miR-182-5p, mmu-miR-184-3p, mmu-miR-1843b-5p, mmu-miR-185-5p, mmu-miR-186-5p, mmu-miR-1906, mmu-miR-1907, mmu-miR-1928, mmu-miR-1943-5p, mmu-miR-1946a, mmu-miR-1948-3p, mmu-miR-1955-5p, mmu-miR-195a-5p, mmu-miR-1970, mmu-miR-19b-3p, mmu-miR-1a-3p,
mmu-miR-1b-5p, mmu-miR-203-3p, mmu-miR-205-5p, mmu-miR-206-3p, mmu-miR-212-3p, mmu-miR-22-3p, mmu-miR-221-3p, mmu-miR-222-3p, mmu-miR-223-3p, mmu-miR-24-3p, mmu-miR-26a-5p, mmu-miR-27a-3p, mmu-miR-27a-5p, mmu-miR-290a-5p, mmu-miR-292a-5p, mmu-miR-297b-3p, mmu-miR-298-5p, mmu-miR-29a-3p, mmu-miR-29b-3p, mmu-miR-301a-3p, mmu-miR-301b-3p, mmu-miR-3059-5p, mmu-miR-3061-5p, mmu-miR-3065-5p, mmu-miR-3082-5p,
mmu-miR-3088-3p, mmu-miR-3089-5p, mmu-miR-3097-3p, mmu-miR-3097-5p, mmu-miR-3098-5p, mmu-miR-30a-5p, mmu-miR-30c-5p, mmu-miR-30e-5p, mmu-miR-31-5p, mmu-miR-3100-5p, mmu-miR-322-5p, mmu-miR-324-3p, mmu-miR-328-3p, mmu-miR-329-3p, mmu-miR-335-3p, mmu-miR-339-5p, mmu-miR-340-5p, mmu-miR-342-3p, mmu-miR-344d-3p, mmu-miR-344e-3p, mmu-miR-3473a, mmu-miR-3473b, mmu-miR-3473c, mmu-miR-3473d, mmu-miR-34b-5p,
mmu-miR-362-3p, mmu-miR-362-5p, mmu-miR-363-5p, mmu-miR-377-3p, mmu-miR-378a-3p, mmu-miR-381-3p, mmu-miR-384-3p, mmu-miR-3968, mmu-miR-3969, mmu-miR-410-3p, mmu-miR-425-5p, mmu-miR-433-3p, mmu-miR-450b-3p, mmu-miR-452-3p, mmu-miR-466a-3p, mmu-miR-466a-5p, mmu-miR-466b-3p, mmu-miR-466c-3p, mmu-miR-466d-3p, mmu-miR-466d-5p, mmu-miR-466e-3p, mmu-miR-466e-5p, mmu-miR-466f, mmu-miR-466f-3p, mmu-miR-466i-3p,
mmu-miR-466i-5p, mmu-miR-466k, mmu-miR-466l-3p, mmu-miR-466l-5p, mmu-miR-466m-3p, mmu-miR-466n-5p, mmu-miR-466o-3p, mmu-miR-466p-3p, mmu-miR-466p-5p, mmu-miR-466q, mmu-miR-467g, mmu-miR-489-3p, mmu-miR-495-3p, mmu-miR-497a-5p, mmu-miR-501-5p, mmu-miR-503-5p, mmu-miR-5101, mmu-miR-5107-5p, mmu-miR-511-3p, mmu-miR-5110, mmu-miR-5125, mmu-miR-5135, mmu-miR-539-3p, mmu-miR-541-5p, mmu-miR-543-3p,
mmu-miR-546, mmu-miR-590-3p, mmu-miR-599, mmu-miR-654-3p, mmu-miR-665-3p, mmu-miR-668-3p, mmu-miR-669f-3p, mmu-miR-674-5p, mmu-miR-686, mmu-miR-697, mmu-miR-706, mmu-miR-709, mmu-miR-712-5p, mmu-miR-717, mmu-miR-721, mmu-miR-758-3p, mmu-miR-759, mmu-miR-762, mmu-miR-7a-5p, mmu-miR-7b-5p, mmu-miR-804, mmu-miR-876-5p, mmu-miR-879-5p, mmu-miR-882, mmu-miR-883a-5p,
mmu-miR-9-5p, mmu-miR-98-5p
